Organism: Homo sapiens
Source: DSigDB
Evidence: approved drug, PubChem bioassay activity

Targets (3):
- PTGS1 (prostaglandin-endoperoxide synthase 1)
- PTGS2 (prostaglandin-endoperoxide synthase 2)
- TARDBP (TAR DNA binding protein): Potency 22.3872 uM

Compound: naproxen sodium
